microRNA set: Pathways in clear cell renal cell carcinoma
Species: Homo sapiens
Database: miEAA, miRPathDB WikiPathways mature

microRNAs (81):
- hsa-miR-1-5p
- hsa-miR-100-5p
- hsa-miR-105-5p
- hsa-miR-106b-3p
- hsa-miR-10b-5p
- hsa-miR-1229-3p
- hsa-miR-1251-5p
- hsa-miR-125a-5p
- hsa-miR-125b-5p
- hsa-miR-126-3p
- hsa-miR-133a-3p
- hsa-miR-133b
- hsa-miR-138-5p
- hsa-miR-140-5p
- hsa-miR-141-3p
- hsa-miR-142-5p
- hsa-miR-143-3p
- hsa-miR-145-5p
- hsa-miR-146b-5p
- hsa-miR-155-5p
- hsa-miR-184
- hsa-miR-185-5p
- hsa-miR-193b-3p
- hsa-miR-196b-5p
- hsa-miR-199a-3p
- hsa-miR-199a-5p
- hsa-miR-200a-3p
- hsa-miR-200b-3p
- hsa-miR-200c-3p
- hsa-miR-200c-5p
- hsa-miR-203a-3p
- hsa-miR-206
- hsa-miR-21-5p
- hsa-miR-218-5p
- hsa-miR-22-3p
- hsa-miR-221-3p
- hsa-miR-23a-3p
- hsa-miR-23b-3p
- hsa-miR-26a-5p
- hsa-miR-27a-5p
- hsa-miR-2861
- hsa-miR-296-3p
- hsa-miR-29a-3p
- hsa-miR-29b-3p
- hsa-miR-324-3p
- hsa-miR-331-3p
- hsa-miR-34c-5p
- hsa-miR-371b-3p
- hsa-miR-378a-3p
- hsa-miR-378b
- hsa-miR-378c
- hsa-miR-378d
- hsa-miR-378e
- hsa-miR-378f
- hsa-miR-378h
- hsa-miR-378i
- hsa-miR-422a
- hsa-miR-425-5p
- hsa-miR-4281
- hsa-miR-429
- hsa-miR-432-3p
- hsa-miR-451a
- hsa-miR-4641
- hsa-miR-494-3p
- hsa-miR-496
- hsa-miR-5009-5p
- hsa-miR-542-5p
- hsa-miR-5681b
- hsa-miR-574-3p
- hsa-miR-6069
- hsa-miR-615-3p
- hsa-miR-625-3p
- hsa-miR-638
- hsa-miR-6512-5p
- hsa-miR-6755-5p
- hsa-miR-7114-5p
- hsa-miR-718
- hsa-miR-8058
- hsa-miR-8075
- hsa-miR-935
- hsa-miR-99b-5p
